Set: Glycocalyx
Species: Homo sapiens
Database: Harmonizome dataset COMPARTMENTS Text-mining Protein Localization Evidence Scores 2025
Description: A viscous, carbohydrate rich layer at the outermost periphery of a cell. (Gene Ontology, GO_0030112)
Link: http://amigo.geneontology.org/amigo/term/GO:0030112
Set type: cellular component
Association: protein-cellular component associations from automated text-mining of biomedical literature
Measurement: association by text-mining

Genes (1000):
SDC1, THBD, FBF1, VWF, MUC1, ICAM1, GPC1, SELE, SELENOP, ANGPT2, IL6, MUC4, VCAM1, TNF, CDH5, CD44, F3, HPSE, IL1B, MUC16, SDC4, NANOS3, MUC17, MUC13, SULT1A3,
PECAM1, PLAT, MUC5AC, FN1, SERPINE1, EDN1, MUC2, ACE2, SULT1A4, HSPG2, HAS2, CXCL8, MUC12, TLR4, TEK, SERPINC1, IL10, TGFB1, CCL2, ESM1, IFNG, ANGPT1, KCTD11, TFPI, PODXL,
MMP9, AGXT, PLG, CSRP1, OCLN, ADAMTS13, MUC15, TJP1, NPPA, CD4, IL1A, MUC7, TLR2, HYAL2, C3, KDR, SIGLEC7, HPSE2, MUC20, ACE, KNG1, PROCR, EXT1, INS, DEFB126,
SIGLEC11, NPHS1, CLDN5, SELPLG, SELL, KLF2, CDH17, AKT1, CD8A, MUC5B, ST6GAL1, PF4, LTF, NDST1, MUC6, BGN, ELANE, TTF2, MPO, ERV3-1, ERVFRD-1, CTSL, AGRN, EGF, ERVW-1,
PIEZO1, MUC21, C1GALT1, SDC2, LMLN, SDC3, VCAN, IL4, APOE, CD209, IL2, CCL5, FGF7, SRC, SERPIND1, ERLN, ST3GAL1, CTNNB1, MMP2, HMGB1, FGF4, FAM110A, FGF6, FGF10, CAV1,
FGF9, FGF17, FGF22, FGF16, FGF18, RHOA, FGF20, ADAM17, FGF5, FGF3, DDX18, IL18, EMCN, SIGLEC1, LCN2, SPAM1, CXCL10, NFKB1, FGF8, NPHS2, HAS3, PTPRC, CXCL1, MUC3B, DCN,
FLT1, SLC5A2, TLN1, VEGFC, NEU3, PIK3CG, LYVE1, TMPRSS2, VTN, ITGB2, PIK3CB, CLSTN1, IL13, TNFAIP6, CSF2, PIK3CA, CXCL12, F7, CCL3, FUT2, MYH14, HABP2, MYD88, C1GALT1C1, SCARB1,
NEU4, TLN2, FZR1, UBAC1, SCARB2, ITGAM, CDK2AP1, XDH, ICAM2, SERPING1, HIF1A, PXDNL, CPB2, PF4V1, VCL, GAPDH, NPC1, GP1BA, SIGLEC9, CD22, MMP7, F8, EGFR, ST3GAL4, STAT3,
SULF1, CD40LG, EDNRA, TLR9, F2R, CTSB, MGAT5, FGF13, AZU1, NRP1, MBL2, MTOR, CSF3, EXT2, HMMR, CD36, IL22, CD34, ERBB2, HS2ST1, F11R, AGER, EZR, CXCR4, PDPN,
ITGA2B, HAVCR1, NEU2, CCR2, ACAN, CD80, CD68, MUC19, CCL21, NPC2, GNE, CD86, CX3CR1, CX3CL1, AGTR1, FUT7, DPP4, TIMP1, SIGLEC14, PLVAP, TMPRSS15, PTGS2, SOD3, CD59, CD33,
NR3C2, CTSS, TRPV4, PLAU, DLC1, SIGLEC15, ESAM, CD40, ST8SIA2, TJP2, FLT4, ZG16, CD47, CFH, CXXC1, BSG, FCGR3B, C4A, PIGR, CFTR, FUT3, TLR5, EEF1A2, FUT1, MAPK3,
CLEC7A, SOS1, SULF2, CD274, CLDN7, PLPPR2, CD55, CASP3, PPP1R9B, TLR3, PTX3, FOXP3, CXCL9, CADM1, CLDN1, CXCR2, REG3G, CCL4, ADM, SIRT1, CYBB, MMP1, HS6ST1, CHAMP1, IL5,
IGF1, TIE1, FURIN, THBS1, CTSG, FCGRT, LOC124905743, ITGAX, CHST11, STAB2, LAMP1, MMP14, PDGFRB, CCR5, SLC2A1, LACRT, FUT8, JUN, GP2, PGF, OGN, ITGB1, TINAGL1, EDNRB, GPC4,
LUM, NOD2, ENG, PTPRB, TP53, CCL20, PTK2, CCN2, TFRC, ST6GALNAC1, CD46, ST3GAL3, C4B, C5AR1, MRC1, ST3GAL6, KLF4, FCGR2A, GPT, ENTPD1, GLG1, MUC22, CCR7, CXCR1, CASP1,
ST6GALNAC4, ITGB3, IL33, GYPE, NANS, ADAM15, NLRP3, CEACAM5, IFNB1, MASP2, NPPB, PXDN, LGALS8, SRGN, GJA1, SYNPO, IFNA1, IL7, TIMP2, SNTG1, NOX4, ICAM3, LDLR, LGALS9, ANXA5,
TGFB2, FCGBP, CXCL5, GCNT2, LEP, ST8SIA4, DNAH8, RDX, CST3, PDGFB, FUT6, MSN, ST3GAL2, CD2AP, NDST2, SIGLEC10, LRP2, PIK3C3, MASP1, GCNT1, HS3ST1, HMOX1, SERPINF2, S1PR1, UGDH,
NFE2L2, LOX, EXTL1, GALE, CDC42, DEFB1, HBEGF, GLP1R, FUT4, TJP3, PPBP, CCL19, FCGR1A, C1S, CXCR3, TFF3, ADIPOQ, GCG, MDH2, CFP, ST8SIA1, CD63, MMP8, CTRB1, TLR7,
CSGALNACT1, NANOS2, SPDEF, SERPINA1, P2RY12, DEFB4A, WT1, CALM3, ITIH1, HYAL4, PODXL2, ITGAE, GUCY2D, ARG2, CLEC4M, IGFBP7, CXCL2, OGA, LGALS9C, TRPC6, SERPINF1, ORM2, CTRB2, GP6, CALML5,
PROC, NID1, OLR1, TNFRSF1A, RETNLB, FABP1, CALML6, CALML4, CALML3, SFTPD, ORM1, ANGPTL4, VEGFD, CD2, FUT9, ITIH4, SERPINH1, ADGRL1, CTLA4, TSPO, GPIHBP1, CD163, COL18A1, KIRREL1, CD58,
ACKR1, MADCAM1, NCAM1, PTPN11, TLR1, CLDN4, B4GALNT2, POFUT4, EPCAM, EPRS1, CLU, MMP3, PPARG, SULT1C3, SULT1B1, LCN1, SIRPA, CXCL11, BDNF, CXCL16, TAC1, MINDY4, SYK, BCL2, ANPEP,
GLB1, DMBT1, SULT1C4, FGFR1, RETN, POMC, CLEC6A, IL15, NOX1, NTRK1, ST8SIA3, GPC6, ACKR2, CDH2, FCGR2B, SLC9A3, PIEZO2, SNAI1, IL1R1, B4GALT1, CD19, FUT5, CLDN2, CLDN3, LPL,
F9, UMOD, COLEC11, PADI4, ST3GAL5, SMAD3, APOB, CYP11B2, MB, GSK3B, CCL11, AMBP, NOTCH1, CHSY1, A2M, PRTN3, MAN1A1, ABCG2, APOL1, ADAM10, CSF1R, LOC102724560, AOC3, LAMP2, ZNF160,
NTAN1, STAT1, S1PR2, SLC35A1, CCL7, MAG, CTSD, HPX, LGR5, RIGI, DEFB103A, GCNT3, NPPC, CD24, EXTL2, JAM3, KL, MMP13, SPARC, ITGA5, SIGLEC8, BCAR1, SHH, BCAN, MCAM,
SMAD2, CLCA1, PTAFR, FLNA, C1R, CHST4, EXTL3, ILK, IL9, CD28, SIGLEC6, GPC3, B2M, TYROBP, MARVELD2, TIMP3, CD1D, LY96, TGFBR1, HSPA4, FASLG, LALBA, TNFSF11, POFUT3, ATP12A,
CEMIP2, B4GALT7, SPHK1, SCGB1A1, CMA1, UPK1A, GUSB, CMAS, ACTN4, FCN2, ITGA2, FOXO1, ITGAL, MOGAT3, COL4A3, CHST12, STAB1, CFHR1, MFSD2A, ATP4A, GPX3, HS6ST2, SDCBP, REG3A, P2RY2,
SIGLEC5, TLR6, CEACAM6, ESR1, GALNT15, NCF1, GPX5, XYLT2, NANOS1, NCAN, CUBN, APP, KLRK1, CSF1, SLC9A1, GPX7, GPX6, CHST15, PRKACG, CD9, GPX8, INSR, GALNT6, GPX2, IRF3,
JAK2, PRKCA, CASD1, VEGFB, FLNB, CD248, PRKACB, SFTPA1, ANO6, ASGR1, HCLS1, BRAF, CTTN, DLL4, ROBO4, CFB, NGF, BMP4, GZMB, MYOM2, PTRH2, TRIM26, GJA4, APOM, PDCD1,
DUOX1, GALNT1, NRP2, TNFSF13B, ANXA2, CD69, CXCL13, MYC, CTSH, GALNT3, APLN, CFHR5, PTGIS, POSTN, FYN, PTEN, PTPRJ, THBS2, PROX1, FGF23, CD81, FOS, PLAUR, CLEC1B, AHSG,
GOT2, TNFRSF11B, ZNF395, BMP2, TXN2, TG, IL3, NOD1, HSP90AA1, B3GNT2, S1PR3, HS3ST4, VIM, CTNND1, EFNB2, SLC5A1, SLC4A2, C1D, NFAT5, IL1RN, HDAC9, APOA1, STX2, LYPD8, HSPD1,
STAT6, FFAR2, CALR, EGR1, CCL22, BLNK, PRKD2, ANXA1, CYBA, KIT, CPAMD8, MMP12, NCK1, CCRL2, NT5E, IDO1, GLCE, PPT1, ABCB1, TSLP, DUOX2, CCR6, LAP3, PROM1, LYZ,
CYCS, ABCA1, CD276, B3GNT3, PTPRU, ITGA4, CHGA, IGF1R, ITGAV, TREM1, TXNIP, IFNA2, HSP90AB1, PKD1, CD207, EPAS1, RHD, CEACAM7, SMPD1, TGFA, FOXC2, CDHR2, DHRS2, SERPINB2, CEMIP,
JAK1, NECTIN1, ITGB4, CEACAM1, MAPK7, GPC5, CREB1, BMP7, GPC2, CCL17, ACVRL1, NFKBIA, HAVCR2, TAGLN, ST6GAL2, FCN1, S100A4, COL4A4, CGN, MFGE8, GALNT2, DEFB115, THPO, H3-7, PLXND1,
PTK2B, FGF1, CHPF, GPR68, PRKG1, THY1, LTA, S100B, BEND3, H3C13, H3-5, H3-4, H3C7, FLNC, HS3ST3B1, ITLN1, H3-3B, ALCAM, ENTPD2, ICAM4, BAX, CTSA, AIF1, IL11, WAS,
SOST, COL1A1, CCL8, HMGCR, SLC17A5, FAM53B, CR1, MRPS7, CD83, TGM2, ITIH3, B3GALT6, CHST7, ZAP70, TLR8, CSGALNACT2, NHERF2, LBP, LCK, CCR9, CHST13, MDK, FOLH1, CCL25, C5AR2,
PLA2G2A, DEFA6, GMDS, SIAE, GFAP, CXCR6, CEACAM8, AXL, XYLT1, IL6R, UAP1, MGP, PDGFRA, SFTPC, SLC7A5, PPARA, MAPK1IP1L, CFHR3, GPBAR1, HS3ST6, BDKRB1, WNT2, KITLG, TBL1X, HSPA5,
C5, SLC35C1, CHST14, KRT19, CD200R1, JAM2, ADAMTS5, SLTM, FCN3, TGFBR2, B3GALT5, ST6GALNAC5, ST8SIA6, LYN, ITIH2, CCR1, IGLL5, AKR1B1, GTPBP1, ADRB2, GSDMD, CKM, SLC10A2, CKMT2, CKMT1B,
TFEB, RAB5A, MERTK, CYP11B1, SAA2, NAT8, NHERF1, ZYX, CCND1, CD200, RENBP, FBN1, CKB, SPHK2, PTGER4, CXCL3, IFNA13, AGR2, CD74, IFNA4, GJA5, TIMD4, B3GAT3, LIF, IL10RA,
IFNA6, PAEP, C3AR1, SMAD7, SOX9, IMPG1, FMOD, BECN1, CASP8, CP, YAP1, GDF15, ST6GALNAC3, WNT5A, PLCE1, MGAM, IFNA21, NOX5, ARHGAP35, WNT3A, IFNA10, IFNA16, IFNA7, IFNA8, IFNA14,
DEFA5, COL4A5, IFNA5, CXCL17, L1CAM, CHST3, SOCS3, MSLN, JAG1, LOXL1, MAPK8, TYRP1, GPT2, IFNA17, CFI, MOGAT1, PRSS2, SLC16A1, P2RY1, ROCK1, PI3, KEAP1, TNFSF10, POC1B-GALNT4, ACKR3,
LGALSL, ALK, VASP, EPYC, UGCG, VPS72, GNAQ, NDST3, EHD3, TRPC1, KRT3, ADORA2A, GFPT2, UPK3A, FPR1, NR2F2, LTBR, PTN, TUBGCP2, IREB2, NUDT16L1, GLI1, AIM2, UST, PPARGC1A
